PMC5596937-12885 2017 3628 MOESM1 ESM.xls-Cancer Vs Paracancer up-Unnamed 22
Homo sapiens, Enrichr library Rummagene signatures

Study: PMC5596937
Set type: gene sets mined from supplementary tables of open-access papers
Resource: https://rummagene.com/

Labelled up (144):
- AAAS (aladin WD repeat nucleoporin)
- ABCA1 (ATP binding cassette subfamily A member 1)
- ABCG1 (ATP binding cassette subfamily G member 1)
- ABLIM1 (actin binding LIM protein 1)
- ACOT13 (acyl-CoA thioesterase 13)
- ADCY2 (adenylate cyclase 2)
- AHSP (alpha hemoglobin stabilizing protein)
- AMPD2 (adenosine monophosphate deaminase 2)
- ANKRD42 (ankyrin repeat domain 42)
- ATP4A (ATPase H+/K+ transporting subunit alpha)
- ATXN7 (ataxin 7)
- AXDND1 (axonemal dynein light chain domain containing 1)
- BCL2L11 (BCL2 like 11)
- CA3 (carbonic anhydrase 3)
- CALB2 (calbindin 2)
- CAST (calpastatin)
- CATSPERE (catsper channel auxiliary subunit epsilon)
- CBFB (core-binding factor subunit beta)
- CCDC90B (coiled-coil domain containing 90B)
- CD8A (CD8 subunit alpha)
- CDCP1 (CUB domain containing protein 1)
- CHD1 (chromodomain helicase DNA binding protein 1)
- CHRM4 (cholinergic receptor muscarinic 4)
- CHURC1 (churchill domain containing 1)
- CREG1 (cellular repressor of E1A stimulated genes 1)
- CRYBB2 (crystallin beta B2)
- CSRP1 (cysteine and glycine rich protein 1)
- CYB561D1 (cytochrome b561 family member D1)
- DACH1 (dachshund family transcription factor 1)
- DBNL (drebrin like)
- DEGS1 (delta 4-desaturase, sphingolipid 1)
- DENND2B (DENN domain containing 2B)
- DERL3 (derlin 3)
- DIO3 (iodothyronine deiodinase 3)
- DISC1 (DISC1 scaffold protein)
- DMD (dystrophin)
- DNAJC15 (DnaJ heat shock protein family (Hsp40) member C15)
- DNAJC25 (DnaJ heat shock protein family (Hsp40) member C25)
- DNAJC25-GNG10 (DNAJC25-GNG10 readthrough)
- EDA (ectodysplasin A)
- EFCAB5 (EF-hand calcium binding domain 5)
- EVI5L (ecotropic viral integration site 5 like)
- FAR1 (fatty acyl-CoA reductase 1)
- FKBP15 (FKBP prolyl isomerase family member 15)
- FNBP1 (formin binding protein 1)
- GBP1 (guanylate binding protein 1)
- GBP2 (guanylate binding protein 2)
- GBP3 (guanylate binding protein 3)
- GK2 (glycerol kinase 2)
- GPR37L1 (G protein-coupled receptor 37 like 1)
- GPR88 (G protein-coupled receptor 88)
- GSTM1 (glutathione S-transferase mu 1)
- GSTM2 (glutathione S-transferase mu 2)
- GSTM4 (glutathione S-transferase mu 4)
- GSTM5 (glutathione S-transferase mu 5)
- HBA1 (hemoglobin subunit alpha 1)
- HBA2 (hemoglobin subunit alpha 2)
- HHAT (hedgehog acyltransferase)
- HLA-DQA1 (major histocompatibility complex, class II, DQ alpha 1)
- HLA-DQA2 (major histocompatibility complex, class II, DQ alpha 2)
- HPRT1 (hypoxanthine phosphoribosyltransferase 1)
- IGSF6 (immunoglobulin superfamily member 6)
- IL1R1 (interleukin 1 receptor type 1)
- IL36RN (interleukin 36 receptor antagonist)
- INPP5F (inositol polyphosphate-5-phosphatase F)
- IQCF6 (IQ motif containing F6)
- IRAG2 (inositol 1,4,5-triphosphate receptor associated 2)
- KIR2DL1 (killer cell immunoglobulin like receptor, two Ig domains and long cytoplasmic tail 1)
- KIR2DL2 (killer cell immunoglobulin like receptor, two Ig domains and long cytoplasmic tail 2)
- KIR2DL3 (killer cell immunoglobulin like receptor, two Ig domains and long cytoplasmic tail 3)
- KIR2DL4 (killer cell immunoglobulin like receptor, two Ig domains and long cytoplasmic tail 4)
- KIR2DL5A (killer cell immunoglobulin like receptor, two Ig domains and long cytoplasmic tail 5A)
- KIR2DL5B (killer cell immunoglobulin like receptor, two Ig domains and long cytoplasmic tail 5B)
- KIR2DP1 (killer cell immunoglobulin like receptor, two Ig domains pseudogene 1)
- KIR2DS1 (killer cell immunoglobulin like receptor, two Ig domains and short cytoplasmic tail 1)
- KIR2DS2 (killer cell immunoglobulin like receptor, two Ig domains and short cytoplasmic tail 2)
- KIR2DS3 (killer cell immunoglobulin like receptor, two Ig domains and short cytoplasmic tail 3)
- KIR2DS4 (killer cell immunoglobulin like receptor, two Ig domains and short cytoplasmic tail 4 (gene/pseudogene))
- KIR2DS5 (killer cell immunoglobulin like receptor, two Ig domains and short cytoplasmic tail 5)
- KIR3DL1 (killer cell immunoglobulin like receptor, three Ig domains and long cytoplasmic tail 1)
- KIR3DL2 (killer cell immunoglobulin like receptor, three Ig domains and long cytoplasmic tail 2)
- KIR3DL3 (killer cell immunoglobulin like receptor, three Ig domains and long cytoplasmic tail 3)
- KIR3DP1 (killer cell immunoglobulin like receptor, three Ig domains pseudogene 1)
- KIR3DS1 (killer cell immunoglobulin like receptor, three Ig domains and short cytoplasmic tail 1)
- KLF6 (KLF transcription factor 6)
- LARS2 (leucyl-tRNA synthetase 2, mitochondrial)
- LEMD2 (LEM domain nuclear envelope protein 2)
- LGSN (lengsin, lens protein with glutamine synthetase domain)
- LRRC55 (leucine rich repeat containing 55)
- LRRFIP1 (LRR binding FLII interacting protein 1)
- LUC7L (LUC7 like)
- LURAP1 (leucine rich adaptor protein 1)
- MAMSTR (MEF2 activating motif and SAP domain containing transcriptional regulator)
- MEIOB (meiosis specific with OB-fold)
- MFAP5 (microfibril associated protein 5)
- MME (membrane metalloendopeptidase)
- MSI2 (musashi RNA binding protein 2)
- MTHFD2L (methylenetetrahydrofolate dehydrogenase (NADP+ dependent) 2 like)
- MYO3B (myosin IIIB)
- NFAT5 (nuclear factor of activated T cells 5)
- NKX2-5 (NK2 homeobox 5)
- NPHP4 (nephrocystin 4)
- OR6N2 (olfactory receptor family 6 subfamily N member 2)
- PCDHAC2 (protocadherin alpha subfamily C, 2)
- PDPN (podoplanin)
- PGRMC2 (progesterone receptor membrane component 2)
- PHTF1 (putative homeodomain transcription factor 1)
- PI15 (peptidase inhibitor 15)
- PJVK (pejvakin)
- POLR3B (RNA polymerase III subunit B)
- POM121 (POM121 transmembrane nucleoporin)
- POM121B (POM121 transmembrane nucleoporin B (pseudogene))
- POM121C (POM121 transmembrane nucleoporin C)
- PRMT6 (protein arginine methyltransferase 6)
- PURG (purine rich element binding protein G)
- RAB33B (RAB33B, member RAS oncogene family)
- RABL2A (RAB, member of RAS oncogene family like 2A)
- RABL2B (RAB, member of RAS oncogene family like 2B)
- RFX2 (regulatory factor X2)
- RMDN2 (regulator of microtubule dynamics 2)
- RPL22L1 (ribosomal protein L22 like 1)
- SAA1 (serum amyloid A1)
- SAA2 (serum amyloid A2)
- SAMD12 (sterile alpha motif domain containing 12)
- SCGB3A1 (secretoglobin family 3A member 1)
- SLC1A5 (solute carrier family 1 member 5)
- SLC37A2 (solute carrier family 37 member 2)
- SMC5 (structural maintenance of chromosomes 5)
- SP8 (Sp8 transcription factor)
- SRPK3 (SRSF protein kinase 3)
- SRSF3 (serine and arginine rich splicing factor 3)
- SYNDIG1 (synapse differentiation inducing 1)
- TCF7 (transcription factor 7)
- TCOF1 (treacle ribosome biogenesis factor 1)
- TMEM255A (transmembrane protein 255A)
- TNIK (TRAF2 and NCK interacting kinase)
- TPD52 (tumor protein D52)
- TTC32 (tetratricopeptide repeat domain 32)
- TTLL5 (tubulin tyrosine ligase like 5)
- UBQLNL (ubiquilin like)
- UNC5C (unc-5 netrin receptor C)
- VCAM1 (vascular cell adhesion molecule 1)
- ZDHHC21 (zDHHC palmitoyltransferase 21)
- ZSCAN20 (zinc finger and SCAN domain containing 20)
